Organism: Danio rerio
Source: Alliance of Genome Resources disease annotations
Evidence codes: IEA electronic annotation

Associated genes (1):
- ttc8 (tetratricopeptide repeat domain 8): implicated via orthology, IEA based on TTC8 (Hsa), Ttc8 (Mmu)

Disease: Bardet-Biedl syndrome 8
A Bardet-Biedl syndrome that has material basis in homozygous mutation in the TTC8 gene on chromosome 14q31.
Identifier: DOID:0110130
Synonyms: BBS8
Parent terms: is a Bardet-Biedl syndrome
